Organism: Escherichia coli K-12
Source: Gene Ontology annotations
Aspect: molecular function
Evidence codes: IDA direct assay

Genes annotated directly (1):
- malP: enables, IDA PMID:4865311; IDA PMID:4897523

GO term: maltodextrin phosphorylase activity
Catalysis of the reaction: alpha-maltotetraose + phosphate = alpha-D-glucose 1-phosphate + alpha-maltotriose.
Identifier: GO:0031220
Parent terms: is a 1,4-alpha-oligoglucan phosphorylase activity
